primary ciliary dyskinesia 55
Homo sapiens, Alliance of Genome Resources disease annotations

A primary ciliary dyskinesia characterized by impairment of the function of the motile cilia of the airways, resulting in chronic respiratory tract infections and has material basis in homozygous or compound heterozygous mutation in the CFAP221 gene on chromosome 2q14.

Identifier: DOID:0061226
Synonyms: azoospermia, obstructive, and chronic sinopulmonary infections; Azoospermia sinopulmonary infections; Azoospermia-sinopulmonary infections syndrome; Barry-Perkins-Young syndrome; CILD55; sinusitis-infertility syndrome
Parent terms: is a autosomal recessive disease; is a oligospermia; is a Respiratory Tract Infections; is a primary ciliary dyskinesia
Evidence codes: IAGP association of genotype and phenotype

Associated genes (1):
- CFAP221 (cilia and flagella associated protein 221): implicated, IAGP
